Organism: Rattus norvegicus
Source: Alliance of Genome Resources disease annotations
Evidence codes: IEA electronic annotation

Associated genes (1):
- Slc18a3 (solute carrier family 18 member A3): implicated via orthology, IEA based on SLC18A3 (Hsa)

Disease: congenital myasthenic syndrome 21
A congenital myasthenic syndrome characterized by autosomal recessive inheritance of hypotonia, apneas, and feeding difficulties that has material basis in homozygous or compound heterozygous mutation in the SLC18A3 gene on chromosome 10q11.
Identifier: DOID:0110672
Synonyms: CMS21; congenital myasthenic syndrome 21, presynaptic; SLC18A3-RELATED CONDITION
Parent terms: is a autosomal recessive disease; is a congenital myasthenic syndrome
